Gene set: electrocyte
Species: Homo sapiens
Database: Harmonizome dataset TISSUES Text-mining Tissue Protein Expression Evidence Scores
Description: Cells used by rays, electric eels and other electric fish for electrogenesis and electroreception. They are flat disk-like cells that are stacked in a sequence in a manner similar to a battery. Electric eels have several thousand of these cells stacked, each producing 0.15V. The cells function by pumping positive sodium and potassium ions out of the cell via transport proteins powered by adenosine triphosphate. Postsynaptically, electrocytes work much like muscle cells. They have nicotinic acetylcholine receptors. These cells are used in research because of their resemblance to nerve-muscle junctions. Location: In the electric ray Torpedo, electroplax are found near the pectoral muscles and the gills. In all other fishes, it is often near the tail. In one fish genus, the Malaptaturus, the electric organs are not made of individual electroplax, but are built up from charges of the epithelium, specifically the skin. (BRENDA Tissue and Enzyme Source Ontology, BTO_0002344)
Set type: tissue
Association: protein-tissue associations from automated text-mining of biomedical literature
Measurement: association by text-mining

Genes (76):
ACHE, CHRNA4, EMC7, RAPSN, DNAH8, STX8, CKM, DMD, CKMT1A, CKMT2, CACTIN, CKMT1B, MYRF, SRRM2, BCHE, TPM1, CKB, MYF6, ST8SIA2, SCN3A, LUZP6, THTPA, TMPO, TBK1, KRT2,
CALM3, CALM2, CALM1, MYOD1, SCN8A, MUSK, MYF5, DAG1, MYOG, UTRN, NALF2, YWHAG, LPO, VCL, PLEC, MGAM, KCNA1, ANK1, CHRNA1, KCNA6, DYNLT1, SP6, DNAJC5, MEGF6, TXNDC9,
CHST3, KCNT2, TAC1, FLOT1, CHAT, LMAN1, ANXA4, ENGASE, AP1M2, AP2M1, SOCS3, PLA2G1B, SRY, SYT1, LAMA2, FTL, SCN4A, FTH1, KCNA2, JAG2, KCNA5, CNOT2, MEF2C, SPTB, ALLC,
ID2
